ATP generation from ADP (GO:0006757)
Caenorhabditis elegans, WormEnrichr library GO Biological Process AutoRIF Predicted zscore

Set type: genes predicted for the term from their co-expression with genes already linked to it

Genes (200):
acbp-1, arx-5, arx-7, B0205.12, C05C8.1, C08F8.9, C14B9.10, C24D10.6, C24H11.5, C25H3.14, C25H3.17, C25H3.18, C26F1.3, C35D10.17, C43E11.9, C47B2.9, C47G2.3, C48B6.10, C53H9.3, cisd-1, coa-3, coq-3, cox-17, cox-6A, cox-6C,
cox-7C, cuc-1, cup-2, ddp-1, djr-1.1, dnc-5, dnj-21, dylt-1, emg-1, F01F1.2, F10E7.6, F20D12.12, F23H11.5, F25G6.8, F28B3.10, F28B3.6, F29B9.11, F35D11.4, F37F2.2, F40F8.3, F44E2.6, F44E5.1, F45G2.8, F45H10.2, F45H11.8,
F49C12.11, F53A3.7, F53E10.6, F53F4.16, F54A3.5, F56B3.11, glrx-10, glrx-22, glrx-5, gtf-2H5, gvd-1, hint-1, hpo-18, immp-1, immp-2, K11D12.7, K11H12.1, K12H4.5, kdp-1, lbp-4, lin-52, lmtr-2, lsm-6, M02B7.7, mai-2,
mals-1, metl-18, mif-2, moa-2, moag-4, moma-1, mpc-2, mrpl-10, mrpl-13, mrpl-20, mrpl-21, mrpl-23, mrpl-24, mrpl-32, mrpl-35, mrpl-36, mrpl-41, mrpl-48, mrpl-53, mrpl-54, mrpl-55, mrps-12, mrps-14, mrps-16, mrps-18.C,
mrps-18A, mrps-2, mrps-21, mrps-23, mrps-28, mrps-33, mxl-1, ndab-1, ndua-1, ndua-12, ndua-2, ndua-7, ndub-11, ndub-2, ndub-3, ndub-7, nduc-2, nduf-5, nduv-3, ndx-3, ndx-4, nlp-36, nuaf-5, nxt-1, ostf-4,
pfd-2, pinn-4, popl-4, prdx-6, R05D3.6, R186.8, romo-1, rpb-10, rpb-11, rpb-12, rpl-29, rpl-38, rpl-41.1, rplp-2.2, rps-29, sec-61.B, sedl-1, set-29, snr-5, T09A5.5, T12D8.10, T20D3.6, T27E9.2, taf-13, tag-280,
tag-281, tbca-1, tin-10, tin-13, tin-9.1, tmem-258, tomm-20, tomm-22, tomm-7, trpp-5, trx-4, ttr-35, ubc-14, ucr-11, ufm-1, ulp-3, urm-1, W03C9.5, W04C9.2, W04C9.4, W09G3.8, Y105E8A.11, Y116A8C.30, Y11D7A.10, Y17G7B.12,
Y38E10A.24, Y38F2AR.3, Y39A1A.20, Y39A3CL.3, Y39B6A.34, Y47G6A.21, Y47G6A.9, Y48A5A.3, Y48A6B.3, Y48E1C.4, Y50D7A.10, Y54E5A.5, Y54G11A.17, Y54G9A.9, Y71F9AR.4, Y74C10AL.2, Y82E9BR.22, Y94H6A.12, Y95D11A.1, ZC262.5, ZK1098.11, ZK1236.5, ZK512.4, znf-593, znf-706
